Gene list: divalent metal ion transport (GO:0070838)
Species: Caenorhabditis elegans
Database: WormEnrichr library Coexpression Predicted GO Biological Process 2018
Set type: genes predicted for the term from their co-expression with genes already linked to it

Genes (200):
aat-5, abt-2, abts-3, ace-2, acy-1, acy-3, aex-3, amt-3, apa-2, avr-15, B0198.3, bug-1, cab-1, camt-1, catp-7, cca-1, ccb-1, cccp-1, cdk-14, cdka-1, ceh-18, cfi-1, cha-1, che-12, che-3,
ckr-2, clip-1, cpna-1, cpna-5, daf-5, deb-1, dep-1, dgk-1, dig-1, dkf-2, dlk-1, dop-1, dop-2, dop-5, dre-1, dyc-1, dyn-1, eat-4, eat-6, egl-10, egl-15, egl-19, egl-2, egl-8, epg-5,
exc-7, F10E7.9, F21D12.3, feh-1, frm-1, frm-3, gap-1, gar-1, gar-2, gbb-1, gbb-2, gcy-12, gcy-15, gcy-22, gcy-28, glc-3, gnrr-4, gon-1, gpa-3, gpa-7, gpcp-1, grk-2, hda-4, hif-1, ida-1,
ist-1, jac-1, jnk-1, jph-1, K09E9.4, kcc-2, kcnl-2, kin-1, kin-2, kin-29, kin-36, klu-2, lad-2, lat-2, let-756, let-805, lgc-39, lgc-50, lgc-56, lin-14, lin-2, lin-59, madd-4, madf-9, marc-5,
mca-3, mec-1, mef-2, mgl-2, mgl-3, mrp-1, mrp-2, myo-1, nca-2, ncr-1, ncx-4, nep-2, nhl-1, nhx-8, nkb-1, nlg-1, olrn-1, par-1, pat-12, pat-2, pde-1, pde-3, pde-4, pde-6, pdfr-1,
pkc-1, plc-1, plx-1, plx-2, ptl-1, ptp-3, qui-1, rab-3, rbc-1, rbf-1, rga-6, rig-6, rimb-1, rpm-1, sad-1, saeg-1, scd-2, shn-1, slo-1, slo-2, sma-9, syd-1, syg-1, tag-180, tank-1,
tat-2, tax-6, tbc-17, tbc-8, tmc-1, tom-1, tpa-1, trk-1, trp-1, trp-2, tub-2, twk-17, twk-39, twk-8, ubc-17, unc-10, unc-103, unc-104, unc-13, unc-14, unc-16, unc-18, unc-2, unc-22, unc-31,
unc-32, unc-36, unc-41, unc-43, unc-44, unc-49, unc-53, unc-58, unc-64, unc-68, unc-7, unc-70, unc-73, unc-77, unc-79, unc-80, unc-82, unc-89, unc-9, vab-10, vab-19, Y92H12A.2, ZC190.4, zfh-2, zoo-1
